# Glycosyl transferase, family 31

Organism: Homo sapiens
Source: Harmonizome dataset InterPro Predicted Protein Domain Annotations
Set type: protein domain
Association: protein-protein domain associations by sequence similarity to domain signatures
Measurement: association by computational motif search

Genes (15):
B3GALNT1, B3GALNT2, B3GALT1, B3GALT2, B3GALT4, B3GALT5, B3GALT6, B3GNT2, B3GNT3, B3GNT4, B3GNT5, B3GNT6, B3GNT7, B3GNT8, B3GNT9

Link: https://www.ebi.ac.uk/interpro/entry/IPR002659
